Organism: Homo sapiens
Source: ChEA3 tissue library, breast
Content: genes co-expressed with the factor in samples of this tissue

Co-expressed genes (300):
IGHVII-33-1, IGHVIII-47-1, KRT6B, LGALS7, SPINK6, IGHVII-46-1, KRT6C, ARRDC4, KRT75, LGALS7B, CALML3, KCTD11, CPA4, FGF11, PKP1, KRT16, CARD18, IVL, IGFL3, CCDC8, FOLR3, FRAS1, TENM2, KRT14, NEFM,
IFNK, SLC2A1, HAS3, SFN, SLC35F3, KRT17, CERS3, LRRC3, C22orf23, C1QTNF12, VAV2, CLCA4, CDH3, MYL7, LPCAT2, CCNA1, ARSI, GJB2, PTGFRN, CDKN2B, NLGN4X, NCS1, PTPRZ1, ELOVL4, TMEM63B,
SDC1, COL17A1, DCBLD1, PERP, CWH43, ITGB4, WNT3A, SDK2, CLSTN1, SLC38A5, RP13-346H10.2, KRAS, KHSRPP1, CTD-2367A17.1, DLL1, NEFL, GS1-600G8.4, KRT6A, LPAR3, ADGRG1, KIF3C, GJA5, SLC2A9, RASSF10, ADGRF4,
IL17C, SLC6A11, KDM4A, DSC3, CTSV, ENTPD3, IGSF3, ENTPD7, SLC25A1P5, C1orf74, KANK4, LAMB3, FAT2, BICD2, PRSS35, DSC1, PTHLH, SOX15, LCE3E, ADARB1, DUSP4, KRT5, CDHR1, DKK3, SH3BP1,
CELSR2, TDRD12, LCN1P2, EXOC6B, NECTIN1, MMP10, PCDHGC3, CLCA2, MICALL1, IGFBP2, RP11-726G23.2, ITGB6, EFNB2, LSR, CDH13, CLTCL1, HEPH, SEC61A1, TINAGL1, TMEM102, SH2D5, ADAM23, LRAT, FN1, DNAJC5,
PRKCZ, NRG1, ARHGEF4, TMCC1, MICAL2, SYPL1, AREL1, SERPINB5, RAET1G, KRT16P2, SLC35C1, GJB5, ADAMTS1, CDH1, SPARC, NSG1, LAMC2, SEMA3F, LIMK2, B3GNT8, MAPRE3, SMURF1, TMEM117, RP11-489M13.3, ADHFE1,
LAPTM4A, NXN, GPX2, FBXO2, HOXC13, FLRT3, FBXL21P, NUDT11, SHISAL1, MARK3, SACK1G, IRX4, MISP, HOXA1, AB019438.66, HCN2, IVNS1ABP, TSLP, C6orf15, LAMA3, YWHAG, TP63, PIGG, JAG1, MMP28,
ADTRP, DSG3, AREG, FHDC1, DSG4, EFNB1, ARPC1A, PARD6G, PPP1R14C, CH17-219N22.1, AMIGO2, NLRP3P1, OLFM2, CTAG1A, HOMER3, TMEM79, NIPAL4, RCBTB1, THSD1, PLCH2, HEPHL1, NLRP2, CYP26B1, IL1RAP, GALNT18,
RBP1, DHCR7, PTPRK, PCDHGA7, GRIP1, DUOXA1, RHOD, DSP, COL5A3, SERPINB13, PGLYRP3, RIMS3, ENDOD1, ENC1, HSPB1P1, GPRIN1, HSPB1, MTND1P19, PI4K2A, LIMA1, TPBG, ESYT1, WDR37, ZNF229, SCPEP1,
RARG, RASSF6, HMGCS1, CYP39A1, SDK1, AHCYL2, CTD-2269E23.4, NPBWR2, SLC67A2, NFE2L1, DOLPP1, FAM110C, CEACAMP8, IFNWP19, TSPAN17, IRF6, KRT16P6, CNTN3, SLC16A1, PARP1P2, LIPK, FABP5, PGBD4P3, ITGAV, TPST1,
SLC9A1, HMGCR, RIPK4, TMED9, BANF1P2, RNF217, TP53AIP1, ALG1L3P, RP11-197B12.1, IGHVIII-2-1, GTF3C1, BPGM, RASSF9, GJA1, LAMA1, P4HB, EXT2, CHTF8, BMP1, LAMP2, ULBP1, SLC7A1, CHPF, HSPA4L, FKBP9,
SEMA3C, DSC2, SLC31A2, GPR87, PLCB3, RP11-349F21.1, SIRPA, SERPINE2, IGF1R, SLC35F6, SPRR1B, IRS1, PORCN, HTR7, BRINP1, AF277315.19, PIP4K2C, L1CAM, KIF21A, AL590762.7, SESN2, ATOSB, DMKN, KLK5, HNRNPCP6

Transcription factor: GSC2 (goosecoid homeobox 2)
